Organism: Xenopus tropicalis
Source: Gene Ontology annotations
Aspect: biological process
Evidence codes: IBA biological aspect of ancestor; IEA electronic annotation

Genes annotated directly (3):
- abcc1 (ATP binding cassette subfamily C member 1): involved in, IBA
- abcc6 (ATP binding cassette subfamily C member 6): involved in, IBA
- abcg2 (ATP binding cassette subfamily G member 2 (Junior blood group)): acts upstream of or within, IEA

Further genes annotated to more specific terms (7):
- LOC100489305 (multidrug and toxin extrusion protein 2)
- LOC100489463 (multidrug and toxin extrusion protein 2-like)
- LOC100495963 (multidrug and toxin extrusion protein 2-like)
- slc37a3 (solute carrier family 37 member 3)
- slc47a1 (solute carrier family 47 (multidrug and toxin extrusion), member 1)
- slc47a2 (solute carrier family 47 (multidrug and toxin extrusion), member 2)
- slc67a1 (solute carrier family 67 member 1)

GO term: xenobiotic transport
The directed movement of a xenobiotic into, out of or within a cell, or between cells, by means of some agent such as a transporter or pore. A xenobiotic is a compound foreign to the organism exposed to it. It may be synthesized by another organism (like ampicilin) or it can be a synthetic chemical.
Identifier: GO:0042908
Parent terms: is a transport
Child terms with annotated genes: xenobiotic transmembrane transport (1); xenobiotic export from cell (6); xenobiotic transport across blood-brain barrier (1)
